Organism: Danio rerio
Source: Alliance of Genome Resources disease annotations
Evidence codes: IEA electronic annotation

Associated genes (7):
- fgf2 (fibroblast growth factor 2): marker via orthology, IEA based on Fgf2 (Rno)
- hif1aa (hypoxia inducible factor 1 subunit alpha a): marker via orthology, IEA based on Hif1a (Rno)
- hif1ab (hypoxia inducible factor 1 subunit alpha b): marker via orthology, IEA based on Hif1a (Rno)
- il10 (interleukin 10): marker via orthology, IEA based on Il10 (Rno)
- kdr (kinase insert domain receptor (a type III receptor tyrosine kinase)): marker via orthology, IEA based on KDR (Hsa)
- vegfaa (vascular endothelial growth factor Aa): marker via orthology, IEA based on VEGFA (Hsa), Vegfa (Rno)
- vegfab (vascular endothelial growth factor Ab): marker via orthology, IEA based on VEGFA (Hsa), Vegfa (Rno)

Disease: decubitus ulcer
A chronic ulcer of skin where the ulcer is an ulceration of tissue deprived of adequate blood supply by prolonged pressure.
Identifier: DOID:8717
Synonyms: Bedsore; bed sore; Bedsores; bed sores; decubitus (pressure) ulcer; decubitus ulcer any site
Parent terms: is a chronic ulcer of skin
